CIART (Homo sapiens): relations recorded in curated interaction databases

CIART interacts with APP (BioGRID) [PMID 21832049]; BLVRA (BioGRID) [PMID 33961781]; CASP6 (IntAct) [PMID 32814053]; CLOCK (IntAct/DIP) [PMID 24737000]; DAB1 (IntAct/BioGRID) [PMID 25416956]; FBXL13 (BioGRID) [PMID 29348145]; HIBCH (BioGRID) [PMID 33961781]; IGHA2 (IntAct) [PMID 28514442]; LAMP2 (IntAct) [PMID 32814053]; NFYC (IntAct/BioGRID) [PMID 32296183]; NR1D1 (DIP) [PMID 24737000]; OGT (IntAct/BioGRID) [PMID 28514442]; PNPT1 (BioGRID) [PMID 33961781]; PPIB (BioGRID) [PMID 26186194, 28514442, 33961781]; SPRYD4 (BioGRID) [PMID 33961781]; TPM2 (IntAct/BioGRID) [PMID 26186194, 28514442]; UQCRQ (BioGRID) [PMID 33961781]; ZG16B (BioGRID) [PMID 26186194, 33961781].